# spermidine biosynthetic process

Organism: Dictyostelium discoideum
Source: Gene Ontology annotations
Aspect: biological process
Evidence codes: IBA biological aspect of ancestor; IEA electronic annotation; IMP mutant phenotype

The chemical reactions and pathways resulting in the formation of spermidine, N-(3-aminopropyl)-1,4-diaminobutane.

Genes annotated directly (2):
- amd1 (S-adenosylmethionine decarboxylase): involved in, IMP PMID:30378390; IEA; IBA
- spsA (hypothetical protein): acts upstream of or within, IMP PMID:10209300 | involved in, IBA; IEA

Identifier: GO:0008295
Synonyms: spermidine anabolism; spermidine biosynthesis; spermidine formation; spermidine synthesis
Parent terms: is a polyamine biosynthetic process; is a spermidine metabolic process
